mevalonic aciduria
Drosophila melanogaster, Alliance of Genome Resources disease annotations

A peroxisomal disease that is characterized by cortical atrophy, microcephaly, dysmorphic facies, muscular hypotonia and intellectual disability and has material basis in mutation in the MVK gene that results in deficiency of mevalonate kinase and impaired cholesterol. biosynthesis.

Identifier: DOID:0050452
Synonyms: DEFICIENCY OF MEVALONATE KINASE; HIDS; MEVA; mevalonate kinase deficiencies; mevalonate kinase deficiency; mevalonicaciduria
Parent terms: is a Hypergammaglobulinemia; is a Metabolic Brain Diseases, Inborn; is a Hereditary Autoinflammatory Diseases; is a peroxisomal disease
Evidence codes: IEA electronic annotation

Associated genes (1):
- Mvk (Mevalonate kinase): implicated via orthology, IEA based on ERG12 (Sce), MVK (Hsa)
